Organism: Mus musculus (genes given as human orthologs)
Source: Harmonizome dataset MPO Gene-Phenotype Associations
Set type: phenotype
Association: gene-phenotype associations from phenotyping studies of knockout mice
Measurement: association by various assays depending on phenotype

Genes (30):
- EHD1 (EH domain containing 1)
- NCOA3 (nuclear receptor coactivator 3)
- CYLD (CYLD lysine 63 deubiquitinase)
- RAPGEF1 (Rap guanine nucleotide exchange factor 1)
- ARPC3 (actin related protein 2/3 complex subunit 3)
- DLC1 (DLC1 Rho GTPase activating protein)
- MTSS1 (MTSS I-BAR domain containing 1)
- MRC2 (mannose receptor C-type 2)
- ARID5B (AT-rich interaction domain 5B)
- MAP3K1 (mitogen-activated protein kinase kinase kinase 1)
- FZR1 (fizzy and cell division cycle 20 related 1)
- PALLD (palladin, cytoskeletal associated protein)
- EGFR (epidermal growth factor receptor)
- ITGB1 (integrin subunit beta 1)
- SGPL1 (sphingosine-1-phosphate lyase 1)
- WDPCP (WD repeat containing planar cell polarity effector)
- SCHIP1 (schwannomin interacting protein 1)
- FLNB (filamin B)
- RHOB (ras homolog family member B)
- ZYX (zyxin)
- SDC4 (syndecan 4)
- ZFAND5 (zinc finger AN1-type containing 5)
- FNDC3B (fibronectin type III domain containing 3B)
- TGS1 (trimethylguanosine synthase 1)
- PTK2 (protein tyrosine kinase 2)
- APPL1 (adaptor protein, phosphotyrosine interacting with PH domain and leucine zipper 1)
- S1PR1 (sphingosine-1-phosphate receptor 1)
- SYNE2 (spectrin repeat containing nuclear envelope protein 2)
- PLEC (plectin)
- RAPH1 (Ras association (RalGDS/AF-6) and pleckstrin homology domains 1)

Gene set: abnormal fibroblast migration
any anomaly of fibroblast cell migration that is accomplished by extension and retraction of a fibroblast pseudopodium (Mammalian Phenotype Ontology, MP_0011706)
Link: http://www.informatics.jax.org/searches/Phat.cgi?id=MP:0011706
